# memory impairment

Organism: Homo sapiens
Source: Harmonizome dataset GAD Gene-Disease Associations
Set type: disease
Association: gene-disease associations curated from genetic association studies
Measurement: genetic association by data aggregation from genome-wide association and other genetic association studies

An impairment of memory as manifested by a reduced ability to remember things such as dates and names, and increased forgetfulness. (Human Phenotype Ontology, HP_0002354)

Genes (7):
- AR (androgen receptor)
- BDNF (brain derived neurotrophic factor)
- NOS3 (nitric oxide synthase 3)
- PRNP (prion protein (Kanno blood group))
- KL (klotho)
- HTR2A (5-hydroxytryptamine receptor 2A)
- APOE (apolipoprotein E)
